Organism: Mus musculus
Source: miEAA, GO Annotations indirect mature

microRNAs (8):
- mmu-miR-106a-5p
- mmu-miR-135a-5p
- mmu-miR-15a-5p
- mmu-miR-16-5p
- mmu-miR-17-5p
- mmu-miR-200b-3p
- mmu-miR-20a-5p
- mmu-miR-541-5p

microRNA set: regulation of response to calcium ion (GO:1905945)
